# negative regulation of protein ADP-ribosylation

Organism: Rattus norvegicus
Source: Gene Ontology annotations
Aspect: biological process
Evidence codes: ISS sequence or structural similarity

Any process that decreases the frequency, rate or extent of protein ADP-ribosylation. Protein ADP-ribosylation is the transfer, from NAD, of ADP-ribose to protein amino acids.

Genes annotated directly (1):
- Banf1 (barrier to autointegration nuclear assembly factor 1): involved in, ISS

Identifier: GO:0010836
Synonyms: negative regulation of protein amino acid ADP-ribosylation
Parent terms: is a regulation of protein ADP-ribosylation; is a negative regulation of catalytic activity
